# stat5

Organism: Homo sapiens
Source: Harmonizome dataset GeneRIF Biological Term Annotations
Set type: biological term
Association: gene-biological term associations from literature-supported statements describing functions of genes
Measurement: association by literature curation

Genes (132):
- EPO (erythropoietin)
- PTGS2 (prostaglandin-endoperoxide synthase 2)
- IL7 (interleukin 7)
- CD274 (CD274 molecule)
- SHH (sonic hedgehog signaling molecule)
- CISH (cytokine inducible SH2 containing protein)
- CCL11 (C-C motif chemokine ligand 11)
- FGFR3 (fibroblast growth factor receptor 3)
- CAPN1 (calpain 1)
- TGFB1 (transforming growth factor beta 1)
- SMN1 (survival of motor neuron 1, telomeric)
- CTNNB1 (catenin beta 1)
- FGFR2 (fibroblast growth factor receptor 2)
- CCND1 (cyclin D1)
- GRB10 (growth factor receptor bound protein 10)
- NCOA1 (nuclear receptor coactivator 1)
- TEK (TEK receptor tyrosine kinase)
- PIK3R1 (phosphoinositide-3-kinase regulatory subunit 1)
- NCOA3 (nuclear receptor coactivator 3)
- CYBA (cytochrome b-245 alpha chain)
- CD34 (CD34 molecule)
- PTPN2 (protein tyrosine phosphatase non-receptor type 2)
- CDKN1A (cyclin dependent kinase inhibitor 1A)
- STAT1 (signal transducer and activator of transcription 1)
- BCL6 (BCL6 transcription repressor)
- MAPK3 (mitogen-activated protein kinase 3)
- MPL (MPL proto-oncogene, thrombopoietin receptor)
- ACP1 (acid phosphatase 1)
- PFKFB3 (6-phosphofructo-2-kinase/fructose-2,6-biphosphatase 3)
- LYN (LYN proto-oncogene, Src family tyrosine kinase)
- KITLG (KIT ligand)
- PIM1 (Pim-1 proto-oncogene, serine/threonine kinase)
- RPS6 (ribosomal protein S6)
- MIF (macrophage migration inhibitory factor)
- F3 (coagulation factor III, tissue factor)
- TP53 (tumor protein p53)
- IL31RA (interleukin 31 receptor A)
- IL15 (interleukin 15)
- NOX5 (NADPH oxidase 5)
- IL21 (interleukin 21)
- CRKL (CRK like proto-oncogene, adaptor protein)
- MTOR (mechanistic target of rapamycin kinase)
- VEGFA (vascular endothelial growth factor A)
- JAK2 (Janus kinase 2)
- JAK1 (Janus kinase 1)
- LEPROTL1 (leptin receptor overlapping transcript like 1)
- TSLP (thymic stromal lymphopoietin)
- FLT3 (fms related receptor tyrosine kinase 3)
- OSMR (oncostatin M receptor)
- CREB1 (cAMP responsive element binding protein 1)
- ERBB4 (erb-b2 receptor tyrosine kinase 4)
- GNLY (granulysin)
- EBF1 (EBF transcription factor 1)
- EGFR (epidermal growth factor receptor)
- DUSP3 (dual specificity phosphatase 3)
- CSN2 (casein beta)
- CSF2 (colony stimulating factor 2)
- RFC2 (replication factor C subunit 2)
- STAT5B (signal transducer and activator of transcription 5B)
- PCM1 (pericentriolar material 1)
- ZMYM2 (zinc finger MYM-type containing 2)
- ANGPT2 (angiopoietin 2)
- ABL1 (ABL proto-oncogene 1, non-receptor tyrosine kinase)
- NPM1 (nucleophosmin 1)
- MYC (MYC proto-oncogene, bHLH transcription factor)
- GATA1 (GATA binding protein 1)
- TMPRSS6 (transmembrane serine protease 6)
- PTPRC (protein tyrosine phosphatase receptor type C)
- SOCS1 (suppressor of cytokine signaling 1)
- KIT (KIT proto-oncogene, receptor tyrosine kinase)
- PGR (progesterone receptor)
- LEP (leptin)
- NCOR2 (nuclear receptor corepressor 2)
- PLAU (plasminogen activator, urokinase)
- IFNG (interferon gamma)
- BCL2L1 (BCL2 like 1)
- PTPN11 (protein tyrosine phosphatase non-receptor type 11)
- MIR155 (microRNA 155)
- CPD (carboxypeptidase D)
- MAPK1 (mitogen-activated protein kinase 1)
- IL2 (interleukin 2)
- PTP4A3 (protein tyrosine phosphatase 4A3)
- SAPCD2 (suppressor APC domain containing 2)
- IL12B (interleukin 12B)
- PAX5 (paired box 5)
- JAK3 (Janus kinase 3)
- LEPR (leptin receptor)
- ERBB2 (erb-b2 receptor tyrosine kinase 2)
- POU2F1 (POU class 2 homeobox 1)
- NR0B2 (nuclear receptor subfamily 0 group B member 2)
- EPOR (erythropoietin receptor)
- EPAS1 (endothelial PAS domain protein 1)
- STAT3 (signal transducer and activator of transcription 3)
- RELA (RELA proto-oncogene, NF-kB subunit)
- DPF3 (double PHD fingers 3)
- MCL1 (MCL1 apoptosis regulator, BCL2 family member)
- IL10 (interleukin 10)
- NFKB1 (nuclear factor kappa B subunit 1)
- BCL2L11 (BCL2 like 11)
- BCR (BCR activator of RhoGEF and GTPase)
- STAT5A (signal transducer and activator of transcription 5A)
- ATM (ATM serine/threonine kinase)
- FOXP3 (forkhead box P3)
- IL1B (interleukin 1 beta)
- SOCS3 (suppressor of cytokine signaling 3)
- USF2 (upstream transcription factor 2, c-fos interacting)
- AKT1 (AKT serine/threonine kinase 1)
- RARA (retinoic acid receptor alpha)
- CSF3R (colony stimulating factor 3 receptor)
- PPARG (peroxisome proliferator activated receptor gamma)
- PRL (prolactin)
- FOSL2 (FOS like 2, AP-1 transcription factor subunit)
- SOCS2 (suppressor of cytokine signaling 2)
- IL2RB (interleukin 2 receptor subunit beta)
- AR (androgen receptor)
- IL12A (interleukin 12A)
- OSM (oncostatin M)
- GAB2 (GRB2 associated binding protein 2)
- IL4 (interleukin 4)
- PTPN1 (protein tyrosine phosphatase non-receptor type 1)
- NR3C1 (nuclear receptor subfamily 3 group C member 1)
- IL7R (interleukin 7 receptor)
- GH1 (growth hormone 1)
- GHR (growth hormone receptor)
- BCL10 (BCL10 immune signaling adaptor)
- CD2 (CD2 molecule)
- IL2RA (interleukin 2 receptor subunit alpha)
- EZH2 (enhancer of zeste 2 polycomb repressive complex 2 subunit)
- PIP (prolactin induced protein)
- RXRA (retinoid X receptor alpha)
- PRLR (prolactin receptor)
- LEPROT (leptin receptor overlapping transcript)
